microRNA set: dendrite cytoplasm (GO:0032839)
Species: Mus musculus
Database: miEAA, GO Annotations indirect mature

microRNAs (67):
mmu-miR-297b-3p, mmu-miR-467g, mmu-miR-1960, mmu-miR-466m-3p, mmu-miR-452-5p, mmu-miR-34b-5p, mmu-miR-203-3p, mmu-miR-17-5p, mmu-miR-466q, mmu-miR-100-5p, mmu-miR-30e-5p, mmu-miR-329-3p, mmu-miR-677-5p, mmu-miR-466a-3p, mmu-miR-99b-5p, mmu-miR-466i-5p, mmu-miR-3572-3p, mmu-miR-200c-3p, mmu-miR-143-3p, mmu-miR-466n-3p, mmu-miR-324-3p, mmu-miR-181a-5p, mmu-miR-152-3p, mmu-miR-758-3p, mmu-miR-205-5p,
mmu-miR-539-5p, mmu-miR-9-5p, mmu-miR-362-3p, mmu-miR-297a-5p, mmu-miR-466k, mmu-miR-148a-3p, mmu-let-7b-5p, mmu-miR-466d-5p, mmu-miR-301b-3p, mmu-miR-425-5p, mmu-miR-466o-3p, mmu-miR-26a-5p, mmu-miR-466f-3p, mmu-miR-200b-3p, mmu-miR-466i-3p, mmu-miR-3969, mmu-miR-362-5p, mmu-miR-99a-5p, mmu-miR-676-3p, mmu-miR-466l-5p, mmu-miR-429-3p, mmu-miR-136-5p, mmu-miR-466e-3p, mmu-miR-3082-3p, mmu-miR-155-5p,
mmu-miR-19b-3p, mmu-miR-146a-5p, mmu-miR-339-3p, mmu-miR-374b-5p, mmu-miR-378a-3p, mmu-miR-146b-5p, mmu-miR-669m-3p, mmu-miR-369-3p, mmu-miR-92a-3p, mmu-miR-541-5p, mmu-miR-148b-3p, mmu-miR-466d-3p, mmu-miR-128-3p, mmu-miR-340-5p, mmu-miR-467f, mmu-miR-1955-3p, mmu-miR-223-3p
